GSX1 (GS homeobox 1)
Homo sapiens, ChEA3 tissue library, adipose

Content: genes co-expressed with the factor in samples of this tissue

Co-expressed genes (300):
KNCN, OPN1MW, SPATA31A1, RP11-342M3.2, ACTL6B, GOLGA8G, ZAN, FOXN1, LLNLR-304A6.2, POM121L6P, ACTL9, FKBP4P7, APOC2, MUC12, AC079355.1, SCRT2, GOLGA6L2, EPS8L3, FOXB1, MUC4, SOHLH1, SCRT1, SLC22A8, KCNJ9, CHRNA4,
AC114783.1, SPMAP2, FAM90A27P, RP3-407E4.3, PSMB11, SPATA31A5, KCNT1, GRM4, GNG13, GRM2, MUC2, GPR179, CACNA1B, CGB7, PAX2, SSX2, PLA2G2F, RP11-794P6.2, KRT42P, KLK4, KCNH4, ODF4, AVPR1B, MTND5P31, MUC17,
USP17L24, USP17L25, USP17L26, MUC6, GAB4, EPHA8, RP11-75A9.1, C10orf71, FOXI2, HTR3C, CREB3L3, KLK15, ATP6V0CP1, U82695.5, SLC6A11, INHBC, DNM1P34, AC026369.1, RP11-98J23.1, TP53TG3E, PGLYRP2, RSPO4, RP11-1023L17.2, OTX1, AC092933.4,
RP11-989E6.11, PRR30, AC009299.4, HTR6, ST8SIA2, RP11-823P9.3, RP11-104H15.12, PRR36, FOXP3, COL2A1, SLC34A1, RP1L1, CBX1P5, RP11-93M12.1, GOLGA6L6, MUC3A, SRRM1P3, RP11-395L14.13, KRTAP10-11, PNMA5, KIR2DL5A, OTOG, ZDHHC22, KLK14, JPH4,
ABC13-47488600E17.1, EMX1, KRTAP10-8, KRTAP10-10, ODAD1, DAO, OR5BD1P, PROKR2, RTBDN, USP17L14P, NXF5, CPNE6, OR10P1, NCAN, GPR148, SIAH3, TMEM179, CAPN13, HOXB1, COX6B2, GOLGA6L1, RP11-483E23.2, FAM131C, CACNG8, IGFN1,
NPBWR2, TFAP2D, USP17L11, CACNA1F, AC069513.1, DDX11L16, DNM1P31, REXO1L1P, TEX13B, AC105339.1, DPYSL5, CCDC27, ERVW-2, ASIC4, GGT3P, B3GNT6, MUC5B, KCNC1, CALB1, GRID2IP, RP11-432M8.5, ALG3P1, REXO1L6P, LMX1B, FAM169BP,
RP11-797H7.1, PAX4, FGD5P1, FEV, USP17L23, GOLGA6L17P, ITIH6, SYT3, SLC47A2, RP11-404K5.2, HCN4, MTCO2P23, GFI1B, GABRP, CARMIL2, MROH7, SALL1P1, CT476828.21, CT476828.5, FBN3, SLC12A3, ASCL1, FAM221B, CRX, CASP14,
IL9RP2, GFY, U82671.8, SCGB2B2, GARIN5B, TMPRSS6, SPATA31B1P, CATSPERG, HAP1, PRSS27, VRTN, GOLGA6D, MPIG6B, NPAP1P4, SPATA31E3P, RP11-240B13.2, PLK5, SLC23A1, KRT16P1, FAM27D1, SLC29A4P2, SAXO5, LHFPL4, GOLGA6L7, RP11-21G15.1,
CTC-459F4.7, RTP5, SPACA6, MFRP, KIR3DL2, RP11-702C7.2, CARMIL3, SPATA31A7, MAPK4, BSND, RESP18, NAT16, CFAP99, SCGB3A2, TMEM235, SLC6A3, DKKL1, NOS1, HMGB1P39, RP11-359H3.4, TULP1, CTC-281F24.5, C3P1, DUOX2, STRC,
SULT2B1, FUT3, MYOZ3, TUBB4A, LL0XNC01-16G2.1, GNAT1, PCDH11Y, ACTL7B, RP11-24M17.5, ACTL8, CYP2F1, DBF4B, C13orf42, MTND6P8, TP53AIP1, ABHD12B, KRT3, TNFRSF13B, TMEM91, KCNA7, TARM1, SDK2, RP11-692E14.1, SLC6A7, IL13,
PALM3, C19orf84, IRGM, GPR55, NUTM2HP, HHLA1, CROCC2, PRR20C, CA5A, PCDH11X, SLC7A15P, KRT127P, MAST1, AC008132.13, SCN2B, MARK2P11, B3GALT5, CYP11B1, LRRD1, PROM2, GOLGA6L3P, KEL, PCSK5, RP11-452D2.2, AQP6,
POU2AF1, AC110926.4, CELF3, LRRK1, ONECUT1, RP11-566K19.12, CCDC33, KLHL35, KIAA0319, MUC5AC, SPIN2A, ANKLE1, MAGIX, TTLL8, CFAP74, PROP1, KLK2, SRRM4, KIR3DL3, ATXN3, CYP2A13, IGDCC3, PTGES3L, RP11-599B13.9, DLX4
